Organism: Homo sapiens
Source: Harmonizome dataset NURSA Protein Complexes
Set type: protein complex
Association: protein-protein complex associations by identification of protein in complex recovered using IP-MS
Measurement: protein complex by immuno-precipitation followed by mass spectrometry

Genes (103):
ACTB, ALYREF, ATAD5, CLTC, CRBN, CUL5, DCD, DDB1, DDX17, DDX3X, DDX3Y, DDX5, DHX15, DLD, DSP, EEF1A2, EFTUD2, EIF2S1, EIF2S2, EIF2S3, EWSR1, FNBP4, FUS, GTF2H1, GTF2H3,
HLTF, HNRNPA1, HNRNPA2B1, HNRNPA3, HNRNPK, HNRNPR, HNRNPU, HRNR, HSPA1B, HSPA5, HSPA8, KIF23, KIFC1, MATR3, MCTP2, MDC1, MED14, MKI67, NADK, NOLC1, NONO, NUMA1, PARP1, PBRM1, PC,
PCBP1, PCBP2, POLDIP3, POLR1A, POLR1B, POLR1C, POLR1E, POLR1G, PRC1, PRKDC, PRPF19, PRPF3, PRPF40A, PRPF6, PRPF8, PSPC1, PTBP1, PWP2, RACGAP1, RAD50, RANBP2, RAVER1, RBM15, RBM25, RBM39,
RFC1, RFC2, RFC3, RFC4, RIF1, RUVBL1, RUVBL2, SART1, SFPQ, SIN3A, SLTM, SNRNP200, SNRNP40, SRGAP2, TAF15, TBL3, TCOF1, TENT2, TOP2A, TOP2B, TUBA1B, TUBA3E, TUBA4A, TUBB, TUBB4B,
UBTF, WDR36, WTAP

Gene set: CBC191 (ERCC6L)
